GO term: negative regulation of ERAD pathway
Species: Mus musculus
Database: Gene Ontology annotations
Description: Any process that stops, prevents or reduces the frequency, rate or extent of ERAD pathway.
Identifier: GO:1904293
Synonyms: down regulation of endoplasmic reticulum-associated degradation; down regulation of ERAD pathway; down-regulation of endoplasmic reticulum-associated degradation; down-regulation of ERAD pathway; downregulation of endoplasmic reticulum-associated degradation; downregulation of ERAD pathway
Parent terms: is a negative regulation of proteasomal protein catabolic process; is a negative regulation of response to endoplasmic reticulum stress; is a regulation of ERAD pathway
Regulates: negatively regulates ERAD pathway
Aspect: biological process
Evidence codes: IBA biological aspect of ancestor; IEA electronic annotation; IMP mutant phenotype; ISO sequence orthology; ISS sequence or structural similarity

Genes annotated directly (7):
- Usp25 (ubiquitin specific peptidase 25): involved in, IEA; ISO
- Ubxn1 (UBX domain protein 1): involved in, IEA; ISO
- Sgta (small glutamine-rich tetratricopeptide repeat (TPR)-containing, alpha): involved in, ISS; IEA; ISO
- Ubxn2a (UBX domain protein 2A): involved in, ISS; IBA; IEA; ISO
- Svip (small VCP/p97-interacting protein): involved in, IBA; ISO
- Usp14 (ubiquitin specific peptidase 14): involved in, IBA; IEA; ISO
- Aqp11 (aquaporin 11): involved in, IMP PMID:18606867
